Generalized scaling
Homo sapiens, Human Phenotype Ontology gene annotations

Desquamation (scaling) involving nearly all of the surface of the skin.

Identifier: HP:0025809
Synonyms: Diffuse desquamation; Diffuse scaling
Parent terms: is a Scaling skin

Genes with this phenotype in their diseases (11):
- SPINK5 (serine peptidase inhibitor Kazal type 5): Netherton syndrome (OMIM:256500, 2/2); Netherton syndrome (ORPHA:634, frequent)
- SULT2B1 (sulfotransferase family 2B member 1): Lamellar ichthyosis (ORPHA:313, very frequent)
- ABCA12 (ATP binding cassette subfamily A member 12): Lamellar ichthyosis (ORPHA:313, very frequent)
- ALOXE3 (arachidonate epidermal lipoxygenase 3): Lamellar ichthyosis (ORPHA:313, very frequent)
- ASPRV1 (aspartic peptidase retroviral like 1): Lamellar ichthyosis (ORPHA:313, very frequent)
- LIPN (lipase family member N): Lamellar ichthyosis (ORPHA:313, very frequent)
- NIPAL4 (NIPA like domain containing 4): Lamellar ichthyosis (ORPHA:313, very frequent)
- SDR9C7 (short chain dehydrogenase/reductase family 9C member 7): Lamellar ichthyosis (ORPHA:313, very frequent)
- ALOX12B (arachidonate 12-lipoxygenase, 12R type): Lamellar ichthyosis (ORPHA:313, very frequent)
- TGM1 (transglutaminase 1): Lamellar ichthyosis (ORPHA:313, very frequent)
- CYP4F22 (cytochrome P450 family 4 subfamily F member 22): Lamellar ichthyosis (ORPHA:313, very frequent)
